Organism: Rattus norvegicus
Source: Rat Genome Database disease ontology annotations
Evidence codes: ISO sequence orthology

Genes annotated directly (1):
- Itgb2 (integrin subunit beta 2): ISO PMID:10886250; ISO PMID:14512306; ISO PMID:1968911; 3 more

Further genes annotated to more specific terms (2):
Fermt3, Rasgrp2

Disease: leukocyte adhesion deficiency
A combined T cell and B cell immunodeficiency that is characterized by defects affecting how white blood cells respond and travel to the site of a wound or infection affecting the immune system.
Identifier: DOID:6612
Synonyms: congenital leukocyte adherence deficiency; Leukocyte-Adhesion Deficiency Syndrome; Leukocyte-Adhesion Deficiency Syndromes
Parent terms: is a autosomal recessive disease; is a combined T cell and B cell immunodeficiency; is a leukocyte disease
Child terms with annotated genes: leukocyte adhesion deficiency 1 (2); leukocyte adhesion deficiency 3 (3)
